GO term: extrinsic component of mitochondrial inner membrane
Species: Rattus norvegicus
Database: Gene Ontology annotations
Description: The component of mitochondrial inner membrane consisting of gene products and protein complexes that are loosely bound to one of its surfaces, but not integrated into the hydrophobic region.
Identifier: GO:0031314
Parent terms: is a extrinsic component of organelle membrane; part of mitochondrial inner membrane
Aspect: cellular component
Evidence codes: IEA electronic annotation; ISO sequence orthology; ISS sequence or structural similarity

Genes annotated directly (10):
- Coq2 (coenzyme Q2, polyprenyltransferase): is active in, ISO
- Coq3 (coenzyme Q3 methyltransferase): located in, IEA
- Coq4 (coenzyme Q4): located in, IEA
- Coq5 (coenzyme Q5, methyltransferase): located in, IEA
- Coq6 (coenzyme Q6 monooxygenase): is active in, IEA; ISO | located in, IEA
- Coq7 (coenzyme Q7, hydroxylase): is active in, ISO | located in, IEA
- Coq8a (coenzyme Q8A): is active in, IEA; ISO
- Gtpbp6 (GTP binding protein 6): located in, ISO
- Gtpbp8 (GTP binding protein 8): located in, ISS; IEA; ISO
- Mtg2 (mitochondrial ribosome-associated GTPase 2): located in, ISO
